GO term: cellular response to pyrimidine ribonucleotide
Species: Rattus norvegicus
Database: Gene Ontology annotations
Description: Any process that results in a change in state or activity of a cell (in terms of movement, secretion, enzyme production, gene expression, etc.) as a result of a pyrimidine ribonucleotide stimulus.
Identifier: GO:1905835
Parent terms: is a cellular response to nitrogen compound; is a cellular response to oxygen-containing compound; is a response to pyrimidine ribonucleotide
Aspect: biological process
Evidence codes: IBA biological aspect of ancestor; IEP expression pattern; IMP mutant phenotype; ISO sequence orthology

Genes annotated directly (3):
- Serpine1 (serpin family E member 1): involved in, IEP PMID:20471392
- P2ry6 (pyrimidinergic receptor P2Y6): involved in, IMP (has input UDP; occurs in microglial cell) PMID:17410128; IBA; ISO
- Actr3 (actin related protein 3): involved in, IEP PMID:22065602
